Organism: Caenorhabditis elegans
Source: WormBase phenotype annotations

Genes whose perturbation gives this phenotype (4):
- cox-5B (COX5B-domain-containing protein): (RNAi) WBPaper00050412
- F26E4.14 (ncRNA): (RNAi) WBPaper00050412
- rad-51 (DNA repair protein RAD51 homolog): (RNAi) WBPaper00005134
- zhp-3 (Zip homologous protein 3): (allele) WBPaper00060847

Phenotype: DAPI staining variant
Animals exhibit variations in the pattern of a chemical nuclear stain which is commonly used in fixed specimens and produces a bright blue label, compared to control. DAPI (4'-6-Diamidino-2-phenylindole) forms fluorescent complexes with natural double-stranded DNA (Wormatlas).
Identifier: WBPhenotype:0001233
Parent terms: is a cell organization biogenesis variant
